Organism: Homo sapiens
Source: Harmonizome dataset NURSA Protein Complexes
Set type: protein complex
Association: protein-protein complex associations by identification of protein in complex recovered using IP-MS
Measurement: protein complex by immuno-precipitation followed by mass spectrometry

Genes (85):
- ACD (ACD shelterin complex subunit and telomerase recruitment factor)
- ACTG1 (actin gamma 1)
- ACTG2 (actin gamma 2, smooth muscle)
- ACTN4 (actinin alpha 4)
- AHNAK (AHNAK nucleoprotein)
- ATG16L1 (autophagy related 16 like 1)
- BLTP3A (bridge-like lipid transfer protein family member 3A)
- CALD1 (caldesmon 1)
- CAPZB (capping actin protein of muscle Z-line subunit beta)
- CCAR2 (cell cycle and apoptosis regulator 2)
- CCT3 (chaperonin containing TCP1 subunit 3)
- CPD (carboxypeptidase D)
- CRBN (cereblon)
- DDX3Y (DEAD-box helicase 3 Y-linked)
- DLST (dihydrolipoamide S-succinyltransferase)
- DNAH5 (dynein axonemal heavy chain 5)
- DOCK6 (dedicator of cytokinesis 6)
- DOCK7 (dedicator of cytokinesis 7)
- DOCK8 (dedicator of cytokinesis 8)
- EEF1A1 (eukaryotic translation elongation factor 1 alpha 1)
- EEF1A2 (eukaryotic translation elongation factor 1 alpha 2)
- ELOB (elongin B)
- EPRS1 (glutamyl-prolyl-tRNA synthetase 1)
- FHL3 (four and a half LIM domains 3)
- FLNA (filamin A)
- FLNB (filamin B)
- FNBP4 (formin binding protein 4)
- GAPVD1 (GTPase activating protein and VPS9 domains 1)
- GCN1 (GCN1 activator of EIF2AK4)
- HDAC2 (histone deacetylase 2)
- HIP1R (huntingtin interacting protein 1 related)
- HSP90AA1 (heat shock protein 90 alpha family class A member 1)
- HSP90AB1 (heat shock protein 90 alpha family class B member 1)
- HSPA1B (heat shock protein family A (Hsp70) member 1B)
- HSPA1L (heat shock protein family A (Hsp70) member 1 like)
- HSPA2 (heat shock protein family A (Hsp70) member 2)
- HSPA5 (heat shock protein family A (Hsp70) member 5)
- HSPA6 (heat shock protein family A (Hsp70) member 6)
- HSPA8 (heat shock protein family A (Hsp70) member 8)
- HSPA9 (heat shock protein family A (Hsp70) member 9)
- HSPB1 (heat shock protein family B (small) member 1)
- JAKMIP2 (janus kinase and microtubule interacting protein 2)
- KIF11 (kinesin family member 11)
- LARS1 (leucyl-tRNA synthetase 1)
- LIMCH1 (LIM and calponin homology domains 1)
- LRCH3 (leucine rich repeats and calponin homology domain containing 3)
- LYZ (lysozyme)
- MAP4 (microtubule associated protein 4)
- MED15 (mediator complex subunit 15)
- MYH10 (myosin heavy chain 10)
- MYH11 (myosin heavy chain 11)
- MYH14 (myosin heavy chain 14)
- MYH9 (myosin heavy chain 9)
- NDST3 (N-deacetylase and N-sulfotransferase 3)
- NEDD1 (NEDD1 gamma-tubulin ring complex targeting factor)
- PIK3CA (phosphatidylinositol-4,5-bisphosphate 3-kinase catalytic subunit alpha)
- POT1 (protection of telomeres 1)
- PRDX1 (peroxiredoxin 1)
- PRKAR2A (protein kinase cAMP-dependent type II regulatory subunit alpha)
- SPTAN1 (spectrin alpha, non-erythrocytic 1)
- SPTBN1 (spectrin beta, non-erythrocytic 1)
- SPTBN4 (spectrin beta, non-erythrocytic 4)
- TBC1D7 (TBC1 domain family member 7)
- TERF2 (telomeric repeat binding factor 2)
- TERF2IP (TERF2 interacting protein)
- TPM1 (tropomyosin 1)
- TPM3 (tropomyosin 3)
- TPM4 (tropomyosin 4)
- TRIM11 (tripartite motif containing 11)
- TRIM21 (tripartite motif containing 21)
- TRIM29 (tripartite motif containing 29)
- TSC2 (TSC complex subunit 2)
- TUBA1C (tubulin alpha 1c)
- TUBA3E (tubulin alpha 3e)
- TUBB (tubulin beta class I)
- TUBB2A (tubulin beta 2A class IIa)
- TUBB4B (tubulin beta 4B class IVb)
- TUBB6 (tubulin beta 6 class V)
- TUBB7P (tubulin beta 7 pseudogene)
- TUBG1 (tubulin gamma 1)
- TUBG2 (tubulin gamma 2)
- TUBGCP2 (tubulin gamma complex component 2)
- TUBGCP3 (tubulin gamma complex component 3)
- UBQLN4 (ubiquilin 4)
- VIM (vimentin)

Set: BL5901 (MARVELD2)
